# brain segmentation (GO:0035284)

Organism: Danio rerio
Source: FishEnrichr library GO Biological Process GeneRIF Predicted zscore
Set type: genes predicted for the term from their co-expression with genes already linked to it

Genes (113):
grnb, ezh2, dkc1, ssrp1a, pcna, anln, aspm, kif11, ajuba, ncaph, ccne1, cyp11a1.1, racgap1, tdgf1, buc, ctcf, caprin2, cdc14b, cdt1, aurka, micall2a, pak4, mylipa, hdac1, cdh1,
ddx39ab, plk1, ncapd2, foxh1, asz1, lmo7b, fgfr1a, mych, ca15b, elavl1a, ttk, ninl, axin1, prp, top2a, urb2, dvl2, smarca4a, dld, snai1a, ccnb1, chd7, aurkb, rbpja, tbx16,
pip5k1aa, dnmt1, gspt1l, cdc25b, ror2, gdf3, cad, vrtn, col10a1a, epcam, hcfc1a, ccnb2, cdk9, irag2, llgl1, sae1, rarab, prmt6, cnot8, uhrf1, unga, rad21a, hells, slc43a1a, hmmr,
desi2, pard6gb, bmb, slc16a3b, nanog, snu13b, gdf9, nucleolin, chd8, sox11b, smad5, vangl2, tnpo2a, bmper, esco2, mid1ip1l, smo, dtl, sass6, lpar2b, plrg1, sall4, sox3, micall2b, sp7,
vox, fbl, etv5b, nipblb, brca2, sox19a, sox19b, ahctf1, her5, pou5f3, apela, ccnd1, rac1a
